# FBN2

Organism: Homo sapiens
Source: miEAA, NPInter mature

microRNAs (17):
hsa-miR-1292-5p, hsa-miR-744-3p, hsa-miR-624-3p, hsa-miR-455-3p, hsa-miR-211-5p, hsa-miR-149-3p, hsa-miR-615-3p, hsa-miR-139-3p, hsa-miR-21-3p, hsa-miR-140-3p, hsa-miR-204-5p, hsa-miR-101-3p, hsa-miR-4292, hsa-miR-22-3p, hsa-miR-1912-3p, hsa-miR-555, hsa-miR-30d-3p
